Human alphaherpesvirus 2 deoxyuridine triphosphatase (gene: UL50)
Homo sapiens, Enrichr library Virus-Host PPI P-HIPSTer 2020

Set type: human proteins that interact, or are predicted to interact, with a virus or viral protein
Resource: http://phipster.org/

Genes (33):
HLA-DMA, STAT1, YWHAB, AP2A1, YWHAE, GRB2, TP53, BRCA1, EGFR, YWHAH, YWHAG, STAT3, ARRB2, ITGA4, CDK2, SUMO2, NPM1, SFN, LILRB1, SQSTM1, ELAVL1, YWHAZ, SRC, B2M, DUT,
ATM, EP300, ERVK-9, YWHAQ, FN1, VCAM1, BAG3, APP
